Curated Gene Ontology annotations of one organism
Evidence codes: ISS sequence or structural similarity

symbiont-mediated suppression of host toll-like receptor signaling pathway (biological process, GO:0039722)
- P36330 (Structural polyprotein): involved in, ISS

host cell Golgi apparatus (cellular component, GO:0044177)
- P36330: located in, ISS

host cell cytoplasm (cellular component, GO:0030430)
- P36330: located in, ISS

host cell endoplasmic reticulum (cellular component, GO:0044165)
- P36330: located in, ISS

host cell nucleus (cellular component, GO:0042025)
- P36330: located in, ISS

host cell plasma membrane (cellular component, GO:0020002)
- P36330: located in, ISS

virion membrane (cellular component, GO:0055036)
- P36330: located in, ISS

Organism: Venezuelan equine encephalitis virus (strain Everglades FE3-7C)
